Organism: Mus musculus
Source: Gene Ontology annotations
Aspect: molecular function
Evidence codes: IBA biological aspect of ancestor; IDA direct assay; IEA electronic annotation; IMP mutant phenotype; ISO sequence orthology

Genes annotated directly (3):
- Dio2 (deiodinase, iodothyronine, type II): enables, IDA PMID:10715551; IMP PMID:11731615; IDA PMID:12586753; IEA; 2 more
- Dio1 (deiodinase, iodothyronine, type I): enables, IDA PMID:12586753; IDA PMID:32718224; IDA (occurs in liver) PMID:8419134; IEA; 2 more
- Dio3 (deiodinase, iodothyronine type III): enables, IMP PMID:12399446; IMP PMID:16410833; IEA; IBA

GO term: thyroxine 5'-deiodinase activity
Catalysis of the reaction: 3,3',5-triiodo-L-thyronine + iodide + acceptor + H+ = L-thyroxine + acceptor-H2.
Identifier: GO:0004800
Synonyms: outer ring-deiodinating pathway; thyroxine 5' deiodinase activity
Parent terms: is a oxidoreductase activity, acting on X-H and Y-H to form an X-Y bond
